Organism: Homo sapiens
Source: Harmonizome dataset PANTHER Pathways
Set type: pathway
Association: protein-pathway associations from curated pathways
Measurement: association by literature curation

Genes (8):
HSD17B2, CYP19A1, HSD17B7, SOAT1, SOAT2, HSD17B6, HSD17B1, LIPA

Gene list: Androgen/estrogene/progesterone biosynthesis
Link: http://www.pantherdb.org/pathway/pathDetail.do?clsAccession=P02727
